ING2 (inhibitor of growth family member 2)
Homo sapiens, TFLink, small-scale evidence

Targets (3):
- BCL2 (BCL2 apoptosis regulator): inferred by curator [TRRUST]; PMID 29087512, 15748897
- MMP13 (matrix metallopeptidase 13): inferred by curator [TRRUST]; PMID 29087512, 19437536
- TMEM71 (transmembrane protein 71): inferred by curator [TRRUST]; PMID 20676127, 29087512
